Kinase: MTOR (mechanistic target of rapamycin kinase)
Species: Homo sapiens
Database: KEA3, BioGRID 2021 library
Content: binding partners from BioGRID

Interacting proteins (230):
ABL1, ACP3, AKT1, AKT1S1, AMBRA1, ASPM, ATP5F1A, BAG6, BCAR1, BCL2L1, BECN1, BIRC3, BRAT1, BRCA1, BSG, BTF3, C7orf25, CA14, CASP8, CD244, CD274, CD74, CD83, CDC37, CFP,
CFTR, CHEK1, CHUK, CLIP1, CMAS, DCP2, DDB1, DEPTOR, DIAPH1, DMAC1, DPEP1, EGFR, EIF3B, EIF3C, EIF3D, EIF3F, EIF4E, EIF4EBP1, EIF4EBP2, EP300, ESR1, FBXO8, FBXW7, FKBP1A, FKBP8,
FNTA, GADD45A, GDI2P1, GFI1B, GNB1, GNB2, GNB3, GNB5, GNG2, GPHN, GSK3B, GTF3C1, HIF1A, HNRNPD, HRAS, HSPA4, HTR6, HTT, IGF1R, IKBKB, IKBKG, ILK, IRS1, IRS2, KDM5C,
KRAS, LAMP1, LAMP2, LAMTOR2, LANCL2, LARP1, LARS1, LEFTY1, LLGL2, LMBR1L, LRPAP1, LRRC31, LYPD3, MAF1, MAP2K1, MAP3K3, MAPK1, MAPK8, MAPKAP1, MAX, MCAM, MDM4, METAP2, MLST8, MLXIP,
MLXIPL, MOV10, MRPL13, MRPL19, MRPS5, MTA2, MTMR3, MTOR, NAF1, NBN, NCBP1, NDUFA8, NDUFA9, NDUFB2, NFKBIA, NPY2R, NRAS, NT5E, NTRK3, NXF1, P2RY6, PA2G4, PACC1, PDGFRA, PDIA3,
PDK1, PGRMC1, PIK3C3, PIK3R4, PLD2, PLEKHA4, PML, PPP2R2A, PREX1, PREX2, PRKAA1, PRKAR1A, PRKCA, PRKCD, PRKDC, PRKN, PRR5, PRR5L, PTEN, RAB1A, RABGGTB, RAP1A, RAP2A, RHEB, RHEBL1,
RICTOR, RNF126, RP2, RPL23, RPL23A, RPL26, RPL5, RPS6, RPS6KB1, RPTOR, RRAGB, RRAGC, RRAGD, RUBCN, RUVBL1, RUVBL2, SCN2B, SCN3B, SEPTIN2, SGK1, SGTB, SHMT2, SHOC2, SIRT1, SIRT7,
SKP2, SMAD4, SMDT1, SNAPC1, SQSTM1, SSB, STAT1, STAT3, STAU1, STK38, SUMO1, SUZ12, SYNCRIP, TBK1, TELO2, TERF1, TERT, THADA, TNFAIP3, TNFSF13B, TOP1, TP53, TRAF2, TRAF6, TRIM25,
TRIM28, TRIM37, TRMT61A, TTI1, TUBA1A, UBQLN1, UBR5, ULK1, UNC93B1, USP9X, UVRAG, VCP, VIPR2, VIRMA, VPS16, VSIG2, WEE1, WIPI2, WWOX, XPO1, XPO4, XPO6, YEATS4, YWHAQ, YWHAZ,
ZDHHC18, ZDHHC23, ZNRF2, ZSCAN26, ZUP1
